# GOMF_PROTEIN_DISULFIDE_REDUCTASE_ACTIVITY

Organism: Homo sapiens
Source: MSigDB 2026.2.Hs, GO molecular function

protein-disulfide reductase activity

Members (36):
- CCS (copper chaperone for superoxide dismutase)
- CHCHD4 (coiled-coil-helix-coiled-coil-helix domain containing 4)
- CLIC3 (CLIC family member 3)
- COA6 (cytochrome c oxidase assembly factor 6)
- COA7 (cytochrome c oxidase assembly factor 7)
- DNAJC10 (DnaJ heat shock protein family (Hsp40) member C10)
- ERO1A (endoplasmic reticulum oxidoreductase 1 alpha)
- ERO1B (endoplasmic reticulum oxidoreductase 1 beta)
- GFER (growth factor, augmenter of liver regeneration)
- GLRX2 (glutaredoxin 2)
- NXN (nucleoredoxin)
- P4HB (prolyl 4-hydroxylase subunit beta)
- PDIA2 (protein disulfide isomerase family A member 2)
- PDIA3 (protein disulfide isomerase family A member 3)
- PDIA4 (protein disulfide isomerase family A member 4)
- PDIA5 (protein disulfide isomerase family A member 5)
- PDIA6 (protein disulfide isomerase family A member 6)
- PGK1 (phosphoglycerate kinase 1)
- QSOX1 (quiescin sulfhydryl oxidase 1)
- QSOX2 (quiescin sulfhydryl oxidase 2)
- SCO2 (synthesis of cytochrome C oxidase 2)
- SELENOT (selenoprotein T)
- STAB1 (stabilin 1)
- STAB2 (stabilin 2)
- TMX1 (thioredoxin related transmembrane protein 1)
- TMX3 (thioredoxin related transmembrane protein 3)
- TXN (thioredoxin)
- TXN2 (thioredoxin 2)
- TXNDC12 (thioredoxin domain containing 12)
- TXNDC17 (thioredoxin domain containing 17)
- TXNDC2 (thioredoxin domain containing 2)
- TXNDC5 (thioredoxin domain containing 5)
- TXNL1 (thioredoxin like 1)
- TXNRD1 (thioredoxin reductase 1)
- TXNRD2 (thioredoxin reductase 2)
- TXNRD3 (thioredoxin reductase 3)

Exact source: GO:0015035
